GO term: negative regulation of microglial cell activation
Species: Gallus gallus
Database: Gene Ontology annotations
Description: Any process that stops, prevents or reduces the frequency, rate or extent of microglial cell activation.
Identifier: GO:1903979
Synonyms: down regulation of microglial cell activation; down-regulation of microglial cell activation; downregulation of microglial cell activation
Parent terms: is a negative regulation of macrophage activation; is a negative regulation of neuroinflammatory response; is a regulation of microglial cell activation
Regulates: negatively regulates microglial cell activation
Aspect: biological process
Evidence codes: IBA biological aspect of ancestor; IEA electronic annotation

Genes annotated directly (3):
- NR1D1 (nuclear receptor subfamily 1 group D member 1): involved in, IEA
- CST7 (cystatin F): involved in, IBA
- SYT11 (synaptotagmin 11): involved in, IEA
